HNF1B (HNF1 homeobox B)
Homo sapiens, ChEA3 tissue library, colon

Content: genes co-expressed with the factor in samples of this tissue

Co-expressed genes (300):
KLC4 TMC4 CKMT1B ENTPD5 MOGAT2 NGEF C6orf136 PRR15 AIFM3 COXFA4L3 ANKS4B EPS8L3 MPST TTC38 ILDR1 CES3 CA12 PROM2 VDR FXYD3 PPFIBP2 TTLL6 ADH1C KLF5 CMBL
BDH1 DQX1 STAP2 PRKAB1 ABO HSD11B2 CC2D1A PIGZ YBX2 IL17RE BCAS1 MTMR11 INAVA ESRP2 BCL2L14 PGAP3 SGK2 ASL USH1C TJP3 CWH43 BICDL2 EPHX2 PPP1R14D FHIP1B
TCEA3 CLCN2 SEMA6A ERBB3 DHRS11 INPP5J SERINC2 HDHD3 PRSS8 TRPM4 PIP5K1B ADH6 OSBPL7 CHP2 FMO5 CBLC ETHE1 NXPE1 GRTP1 SLC67A1 SUCLG2 VIPR1 FUT6 COX5A TMEM184A
ANO7 VSIG2 ARHGAP44 PPP1R1B TINAG SLC44A4 LRRC19 SLC39A5 SEMA4G SCAMP2 GATA6 PGCKA1 VAV3 CAPN5 LDHD PKIB PLEKHA6 IMPA2 ECHDC2 DECR1 ELF3 PLEKHA7 CKMT1A ALAD NXPE4
FAM3D MAPK13 ADTRP BARX2 PLEKHJ1 RAPGEFL1 NDUFA10 NR3C2 TMEM54 ERN2 TTC22 NHSL1 MGLL ACO2 TST SHROOM1 AC009014.3 SLC17A4 PRR13 ISX SPHK2 B3GNT3 GPT CASP6 HSBP1L1
ZG16 SH3RF2 PLEKHG6 AOC1 SPMIP4 PRR5L FUT3 PADI2 TMEM125 CYP4F12 CLRN3 CRYL1 BLOC1S1 RAB25 CPT2 ACAD10 GPR15LG HADH SULT1A1 MVP NEU4 NIPAL1 SCNN1A HNF4A PDCD4
AP3S2 ITM2C MIR1199 TMEM45B ANO10 RBM47 PLCD1 SRI NHERF4 LGALS9C CGN TRAF3IP2 EPS8L2 TPRN C1orf226 EPN3 STYK1 LRRC31 PPCS PPP1R16A BAIAP2L2 ECH1 EPHA10 DHDDS TDP2
SACK1E AKR7L COX5B ATP2C2 CDC50B MMP28 CNKSR1 FAM3A MGST3 SLC44A3 WNK4 IHH CYSTM1 MGST1 MOGAT3 SCP2 SLC67A1-AS DDC SLC22A5 LPCAT3 GPR39 CAMK2N1 ABHD11 OTOP2 DOK4
CLDN3 TMEM141 CNNM4 TSPAN1 HNMT PWWP2B CHMP2A LLGL2 PPARGC1A TTC39A ENTPD6 ABCC3 PTGDR NR1I2 CISD3 APPL2 VILL CES2 SATB2 MAP2K6 WWP2 GSDMB TRIM14 USP30 TRIM3
EYA2 RHBDL2 LGALS9 ACADS MLXIP POU2AF3 HHLA2 DBNDD2 MARVELD3 HEPACAM2 MAPK3 AGR3 CCDC68 CDKN2B PTK6 FCGRT COQ9 ENTPD8 MCRIP2 GPRC5C PHYKPL HNF1A TMEM254 MAOA DTX2
GPR160 STX19 HECTD3 USP2 RFLNA AMN SH2B1 SIPA1L3 HOXA3 HSD17B2 LGALS4 SLC22A23 CRACR2B CEBPA NIPSNAP3A CALML4 NHSL3 KLK1 AHCYL2 STARD10 NDUFS2 LYPD8 GDPD3 PGM1 CPTP
CLDN7 CA1 MS4A12 CDHR5 ABHD17C CAPN13 HMGCS2 CA2 C2orf72 TMEM9B FUT2 MISP VIL1 TMEM82 PDLIM1 PLA2G4F B4GALNT2 PTPRH GPR35 URAD A1CF OVOL2 FAM234A FN3K FOXD2
